Set: Dentofacial anomalies, including malocclusion
Species: Homo sapiens
Database: Enrichr library PheWeb 2019
Set type: genes mapped to variants associated with a trait
Resource: http://pheweb.sph.umich.edu/

Genes (17):
CYLC2, CYLD, DPP10, GALNTL6, GLRA1, GMDS, GOLGA8A, GOLGA8B, IKZF2, IL1RAP, KIAA1549L, MCPH1, NLGN1, RP11-105C20.2, SLC24A3, SORCS3, THEMIS
